Organism: Homo sapiens
Source: Alliance of Genome Resources disease annotations
Evidence codes: IAGP association of genotype and phenotype; IEA electronic annotation

Associated genes (6):
- CRYAA (crystallin alpha A): implicated via orthology, IEA based on l(2)efl (Dme)
- CRYAB (crystallin alpha B): implicated via orthology, IEA based on Cryab (Mmu), l(2)efl (Dme) | implicated, IAGP
- HSPB1 (heat shock protein family B (small) member 1): implicated via orthology, IEA based on l(2)efl (Dme)
- HSPB2 (heat shock protein family B (small) member 2): implicated via orthology, IEA based on l(2)efl (Dme)
- HSPB6 (heat shock protein family B (small) member 6): implicated via orthology, IEA based on l(2)efl (Dme)
- HSPB8 (heat shock protein family B (small) member 8): implicated via orthology, IEA based on l(2)efl (Dme)

Disease: adult-onset myofibrillar myopathy 2A
A myofibrillar myopathy that has material basis in heterozygous mutation in the alpha-B-crystallin gene on chromosome 11q23.
Identifier: DOID:0080093
Synonyms: alpha-B crystallinopathy; cardioskeletal myopathy, desmin-related, with cataract; desmin-related myopathy, associated with mutation in the CRYAB gene; MFM2; myofibrillar myopathy 2; myofibrillar myopathy, alpha-B crystallin-related
Parent terms: is a cardiomyopathy; is a autosomal dominant disease; is a myofibrillar myopathy; is a cataract
